Organism: Homo sapiens
Source: miEAA, GO Annotations indirect mature

microRNAs (29):
- hsa-let-7a-5p
- hsa-miR-4279
- hsa-miR-6852-5p
- hsa-miR-2276-3p
- hsa-miR-186-5p
- hsa-miR-1228-3p
- hsa-miR-6783-3p
- hsa-miR-377-3p
- hsa-miR-1281
- hsa-miR-660-3p
- hsa-miR-455-3p
- hsa-miR-4485-5p
- hsa-miR-5584-3p
- hsa-miR-769-5p
- hsa-miR-6747-3p
- hsa-miR-939-3p
- hsa-miR-4722-3p
- hsa-miR-1976
- hsa-miR-6829-3p
- hsa-miR-526b-5p
- hsa-miR-23b-5p
- hsa-miR-6742-3p
- hsa-miR-198
- hsa-miR-23a-5p
- hsa-miR-6727-3p
- hsa-miR-6791-3p
- hsa-let-7b-5p
- hsa-miR-1343-3p
- hsa-miR-20a-5p

microRNA set: isoprenoid metabolic process (GO:0006720)
